Organism: Bos taurus
Source: Gene Ontology annotations
Aspect: cellular component
Evidence codes: IEA electronic annotation; ISS sequence or structural similarity

Genes annotated directly (2):
- DNM2 (dynamin 2): located in, ISS; IEA
- EZR (ezrin): located in, ISS

Genes annotated directly: located in, IEA (6):
PSTPIP1, BST1, MSN, MYH9, ICAM5, FLOT1

GO term: uropod
A membrane projection with related cytoskeletal components at the trailing edge of a cell in the process of migrating or being activated, found on the opposite side of the cell from the leading edge or immunological synapse, respectively.
Identifier: GO:0001931
Synonyms: uropodium
Parent terms: is a plasma membrane bounded cell projection; part of cell trailing edge
Child terms with annotated genes: uropod membrane (1)
